Organism: Homo sapiens
Source: ChEA3 tissue library, pancreas
Content: genes co-expressed with the factor in samples of this tissue

Co-expressed genes (300):
EXOC8, ZNF24, RANBP6, SERINC1, PRKAR1A, GPRASP2, SLC25A46, ZNF304, ZZZ3, RGS22, LIN7C, EAF1, SCAMP1, SLC71A1, HSPA13, HCFC2, TRIM23, PJA2, FAM169A, GCC1, FEM1B, ENPP4, ZNF25, CDS2, ATP6V1A,
PPP1CB, SYT4, NECAP1, PAM, DNAJB14, BTBD3, RAB3GAP1, SUCO, STXBP5L, TMED7, GDAP1, COG3, ARPP19, MATR3, SLC30A9, ZNF510, DNAJC3, RANBP2, BAG5, IFT70A, PPP4R2, EIF4B, GZF1, HAPSTR1, USP38,
UFM1, ZBTB6, MTMR6, FAM171B, HIPK3, RLIM, NAP1L3, PALS2, ZRANB1, CAPN7, RNF6, WDR47, UBE2W, SMAD4, AFTPH, GPRASP1, SNX13, SCG5, DMXL1, COPB1, RRAGD, ECPAS, CASD1, VWC2L, POLR2B,
SOCS4, CPE, DDX24, HMGCLL1, RRM2B, RAB33B, GPR158, GOLM2, KLHDC10, C9orf72, PNMA2, NAA30, CAND1, TMEM170B, FBXL5, UBE3A, ZBTB41, FNDC3A, LMBRD2, SLC9D1, ZFYVE9, PLCL2, CNTN1, SLC39A9, DYRK1A,
SDE2, TSPYL5, PLEKHF2, PAFAH1B1, SEC22B, RPRD1A, SLC2A13, HFM1, TYW2, ZDHHC2, DHX40, ZDBF2, GFPT1, ATF2, TBC1D9, IBTK, PNMA8A, UBR3, TMEM263, CTNNA2, TRAPPC8, ARL1, NAP1L2, SKIC3, MAP3K4,
ANKRD13C, EPM2AIP1, ATRNL1, RAB30, AZIN1, FOCAD, EML5, ZNF658B, LNPK, DOP1A, PCDHAC1, THAP9, SLC4A10, ZDHHC21, FAM135A, MIB1, SMU1, MARCHF7, TMEM132D, OTUD3, EPB41L5, PEG3, CLCN3, STXBP5, ZDHHC17,
SELENOI, SPOPL, TAPT1, PRMT9, TMX4, THAP5, TUSC3, SARS1, PNPLA8, ZNF329, RNF180, GPRASP3, ZNF627, CANX, ZC3H12C, CHRNB2, MEI4, TMED2, NBEA, CMTR2, CYP51A1, TMEM167B, UBR1, TMEM167A, POLR2M,
CACNA1B, LIG4, CSDE1, ZHX1, ATP6V1B2, RCAN3, ARFGEF2, TMEM200A, LHFPL4, MIER3, ENSA, DYNC1I1, ATP10D, G3BP2, ANO5, APPBP2, LMAN1, RAB39B, NECTIN3, RNF14, ASNSD1, DNAJC6, SYP, KLHL11, WDR7,
ZNF772, NOL4, CLGN, VPS54, SRP54, FAN1, NEBL, NUDT12, SEC22C, KIAA0232, ZNF140, ANXA7, KCNB2, ZNF263, NUP58, HOOK1, CIPC, DYRK3, DNAJB9, FBXO33, CHUK, KBTBD6, SOCS5, MGAT4A, ABHD13,
UBL3, MAP3K15, ZNF148, SURF4, USP47, RAB21, SAMD8, LEMD3, CLASP2, MID2, NR3C1, TVP23B, ATF6, BBS12, AP1AR, METTL14, PCDHAC2, SMAD5, LYSMD3, ERLEC1, STX12, RUFY3, SYT11, CLTC, SVOP,
FYTTD1, PITHD1, CCNT1, EIF2AK3, SCG2, CYLD, ZNF197, PPM1L, GPBP1, FBXO30, DDHD2, RP11-407N17.3, PTEN, UFL1, CPEB4, ZNF776, ACBD3, RAB39A, TSNAX, ZNF451, SCARB2, ABHD10, FNIP1, PPM1A, EXOC2,
KLHL2, ZNF502, RAB9B, SPTB, THUMPD3, NRXN1, TUNAR, CNTN5, TNKS2, EFL1, SECISBP2L, GRIA2, SOCS6, TP53BP1, PTK2, CALM1, LZTFL1, CHM, TULP4, ARMCX5, BLTP3B, FBXO21, RAD23B, KIDINS220, SPART

Transcription factor: MSANTD4 (Myb/SANT DNA binding domain containing 4 with coiled-coils)
